Curated Gene Ontology annotations of one organism
Evidence codes: ISS sequence or structural similarity

oxygen evolving activity (molecular function, GO:0010242)
- psbD (Photosystem II D2 protein): enables, ISS

Organism: Synechococcus phage S-RSM2
